Dihydroxyacetone phosphate
Homo sapiens, Harmonizome dataset MW Enzyme Metabolite Associations

Link: https://www.kegg.jp/entry/C00111
Set type: metabolite
Association: protein-metabolite associations from low-throughput or high-throughput metabolomics studies
Measurement: association by data aggregation

Genes (9):
- ALDOA (aldolase, fructose-bisphosphate A)
- ALDOB (aldolase, fructose-bisphosphate B)
- ALDOC (aldolase, fructose-bisphosphate C)
- GNPAT (glyceronephosphate O-acyltransferase)
- GPD1 (glycerol-3-phosphate dehydrogenase 1)
- GPD1L (glycerol-3-phosphate dehydrogenase 1 like)
- GPD2 (glycerol-3-phosphate dehydrogenase 2)
- TKFC (triokinase and FMN cyclase)
- TPI1 (triosephosphate isomerase 1)
